utilization of carbon source: decreased (sucrose)
Saccharomyces cerevisiae S288C, Saccharomyces Genome Database phenotype annotations

Parent terms: is a utilization of carbon source: decreased

Genes whose perturbation gives this phenotype (8):
- REG1 (protein phosphatase regulator REG1): null, classical genetics PMID:8649403
- SNF1 (AMP-activated serine/threonine-protein kinase catalytic subunit SNF1): reduction of function, classical genetics PMID:27524664
- SNF2 (SWI/SNF catalytic subunit SNF2): reduction of function, classical genetics PMID:6392017
- SNF3 (glucose sensor): reduction of function, classical genetics PMID:6392017
- SNF4 (AMP-activated serine/threonine-protein kinase regulatory subunit SNF4): reduction of function, classical genetics PMID:6392017
- SNF5 (Snf5p): reduction of function, classical genetics PMID:6392017
- SNF7 (ESCRT-III subunit protein SNF7): null, classical genetics, anaerobic conditions PMID:8224817
- SUC2 (beta-fructofuranosidase SUC2): null, classical genetics, decreased growth in sucrose with a maximum growth rate of about ~30% relative to wt PMID:38168087
